Relations of Homo sapiens IL13 in MSigDB transcription factor motif sets, through Pathway Commons

IL13 has its expression controlled by ATF3; CBFA2T2; CBFA2T3; CEBPA; ETS1; ETS2; GABPA; GABPB2; GATA1; GATA3 [PMID 15826950]; MAZ; REL; RELA; RUNX1; SPI1.